Organism: Homo sapiens
Source: Harmonizome dataset GO Biological Process Annotations
Set type: biological process
Association: gene-biological process associations from curated gene annotations
Measurement: association by literature curation

Genes (10):
- APOA1 (apolipoprotein A1)
- GAS6 (growth arrest specific 6)
- ZNF675 (zinc finger protein 675)
- TRAIP (TRAF interacting protein)
- RFFL (ring finger and FYVE like domain containing E3 ubiquitin protein ligase)
- PTPN2 (protein tyrosine phosphatase non-receptor type 2)
- PELI3 (pellino E3 ubiquitin protein ligase family member 3)
- ADIPOQ (adiponectin, C1Q and collagen domain containing)
- F2RL1 (F2R like trypsin receptor 1)
- GSTP1 (glutathione S-transferase pi 1)

Gene list: negative regulation of tumor necrosis factor-mediated signaling pathway
Any process that decreases the rate or extent of the tumor necrosis factor-mediated signaling pathway. The tumor necrosis factor-mediated signaling pathway is the series of molecular signals generated as a consequence of tumor necrosis factor binding to a cell surface receptor. (Gene Ontology, GO_0010804)
Link: http://amigo.geneontology.org/amigo/term/GO:0010804
